Gene list: Unverricht-Lundborg disease
Species: Homo sapiens
Database: Enrichr library Rare Diseases GeneRIF ARCHS4 Predictions
Set type: genes associated with a disease
Resource: https://www.ncbi.nlm.nih.gov/gene/about-generif

Genes (200):
MAFB, NLRC4, LIPA, IGF2R, TLR2, IL1RN, TREM2, VSIG4, TNIP1, DMXL2, CLEC5A, ADA2, CYBB, FCGRT, TNS3, MMP9, CTSD, CCL2, RNASE1, GNS, METRNL, ACP2, ABHD12, LAMP1, PTPRJ,
LILRB1, CD4, ACSL1, CCRL2, TOM1, PILRA, ARHGAP31, SLCO2B1, FAM20C, LILRB4, SEMA6B, CYP27A1, C3AR1, OSCAR, PI4K2A, C1QA, GM2A, CD63, NPC2, CD86, NCEH1, CAPG, CTSA, HK3, FNIP2,
SCPEP1, NCF2, TMBIM1, SLC36A1, PFKFB3, EPB41L3, ABCD1, SLC49A3, PKD2L1, SIGLEC9, KCNJ5-AS1, PLAUR, CTSB, TNFRSF1B, CMKLR1, TM4SF19-DYNLT2B, CCR5, SLAMF8, CXCL16, PLEKHO1, CD84, GAS7, TNFAIP2, RASSF4, SLC26A11,
PLEKHO2, ITGAX, CHMP4B, IFI30, KIAA0930, PLEKHM2, GRN, CYP1B1, MYO9B, GAA, SIRPA, ARHGEF11, FCER1G, FTL, OGFRL1, CSF1R, UNC93B1, APOE, CTSZ, RAPGEF1, SPHK1, RAB7B, MSR1, HEXB, MOB3C,
MGAT1, DRAM1, C5AR1, AOAH, GPX1, CD163, USP12, PSAP, LITAF, MS4A7, CHST11, NR1H3, HCK, CD300LB, LHFPL2, LACC1, ARAP1, MARCO, TNFSF13, LGMN, MPEG1, MMP19, SLC43A2, DCSTAMP, OLFML2B,
ATP6V1B2, CEBPB, RNF130, RAB20, TYMP, MAN2B1, PIK3AP1, C1QC, ADAP2, SLC15A3, TBXAS1, KCNK13, CD68, NINJ1, SRXN1, ENG, LY96, ACP5, FKBP15, GPR84, STAB1, LILRB2, EMILIN2, SLC37A2, MS4A4A,
RGL1, TLR4, TYROBP, FLVCR2, HMOX1, CHST15, TMEM127, TM4SF19, CREG1, SPI1, ICAM1, CCR1, IFNGR2, SRC, IGSF6, ARL8A, SLC31A2, TBC1D2, SLC7A7, GPNMB, ASAH1, CTSH, TMEM51, SQOR, MERTK,
GRINA, PIK3R5, SLC2A6, LAPTM5, FOLR2, FPR3, TPP1, PLD3, FUCA1, CTSL, MSC, ABR, LACTB, TLR8, PLA2G7, TFEC, CD14, AMPD3, LGALS9, LILRB5, TRPM2, ITGAM, NPL, SIGLEC1, FTH1
